# regulation of response to endoplasmic reticulum stress

Organism: Dictyostelium discoideum
Source: Gene Ontology annotations
Aspect: biological process
Evidence codes: IBA biological aspect of ancestor

Any process that modulates the frequency, rate or extent of response to endoplasmic reticulum stress.

Genes annotated directly (1):
- mbtps2 (membrane-bound transcription factor peptidase, site 2): involved in, IBA

Further genes annotated to more specific terms (4):
- DDB_G0267718 (hypothetical protein)
- DDB_G0279823 (hypothetical protein)
- ireA (IRE family protein kinase)
- usp14 (peptidase C19 family protein)

Identifier: GO:1905897
Synonyms: regulation of cellular response to endoplasmic reticulum stress; regulation of ER stress response; regulation of response to ER stress
Parent terms: is a regulation of cellular response to stress
Regulates: regulates response to endoplasmic reticulum stress
Child terms with annotated genes: regulation of endoplasmic reticulum unfolded protein response (2); negative regulation of response to endoplasmic reticulum stress (1); regulation of ERAD pathway (2); positive regulation of response to endoplasmic reticulum stress (1)
